Organism: Homo sapiens
Source: Enrichr library Rare Diseases AutoRIF ARCHS4 Predictions
Set type: genes associated with a disease
Resource: https://amp.pharm.mssm.edu/geneshot/

Genes (200):
A1BG, A1CF, AADAC, ABCB11, ABCB4, ABCC6, ABCG5, ABCG8, ACMSD, ACOT12, ACOX2, ACSM2A, ACSM2B, ACSM5, ADH1A, ADH1B, ADH1C, ADH4, ADH6, AFM, AGXT, AGXT2, AKR1C4, ALB, ALDH4A1,
ALDH8A1, AMBP, AMDHD1, ANG, ANGPTL3, AOX1, APCS, APOA5, APOC1, APOC2, APOC3, APOC4-APOC2, APOF, APOH, ARG1, ASGR2, BAAT, BHMT, BHMT2, C1S, C2, C3, C3P1, C4A, C4BPA,
C5, C6, C8A, C8B, C9, CES1, CFB, CFH, CFHR1, CFHR2, CFHR3, CFHR4, CFHR5, CPB2, CPN2, CYP2A6, CYP2A7, CYP2B6, CYP2C18, CYP2C8, CYP2C9, CYP2D6, CYP2E1, CYP3A4, CYP4A11,
CYP4A22, CYP4F2, CYP4F3, CYP8B1, DIO1, DMGDH, DPYS, EHHADH, ENTPD5, EPHX1, F11, F12, F13B, F2, F7, F9, FCN2, FETUB, FGA, FGB, FGG, FGL1, FMO3, FMO5, FTCD,
G6PC1, GATM, GBP7, GC, GCKR, GJB1, GLYAT, GLYATL1, GLYCTK, GNMT, GYS2, HABP2, HAO1, HAO2, HGD, HGFAC, HNF4A, HP, HPD, HPN, HPR, HPX, HRG, HSD17B6, INHBC,
ITIH1, ITIH3, ITIH4, KLKB1, KNG1, LPA, LRG1, MASP2, MAT1A, MBL2, MST1, MTND4P20, NAT2, NR1H4, NR1I2, OIT3, ORM1, ORM2, OTC, PAH, PCK1, PCK2, PGLYRP2, PIPOX, PLA2G12B,
PLG, PLGLB2, PON1, PROC, PRODH2, RBP4, RBP5, RDH16, RGN, RP11-35N6.6, RP11-400G3.5, RP4-608O15.3, RP5-966M1.6, SAA4, SDS, SEC16B, SERPINA1, SERPINA10, SERPINA4, SERPINC1, SERPIND1, SERPINF2, SHMT1, SLC10A1, SLC22A1,
SLC22A10, SLC22A7, SLC25A47, SLC27A2, SLC28A1, SLC2A2, SLC38A3, SLCO1B1, SULT2A1, TAT, TDO2, TF, TFR2, TMPRSS6, UGT1A1, UGT1A3, UGT1A4, UGT1A9, UGT2B10, UGT2B15, UGT2B4, UGT2B7, UROC1, VNN1, VTN

Set: Crigler Najjar syndrome type 1
